microRNA set: NONHSAG052960
Species: Homo sapiens
Database: miEAA, NPInter precursor

microRNAs (1):
hsa-mir-320a
